GOBP_REGULATION_OF_OSTEOCLAST_DEVELOPMENT
Homo sapiens, MSigDB 2026.2.Hs, GO biological process

regulation of osteoclast development

Exact source: GO:2001204

Members (7):
- LILRB1 (leukocyte immunoglobulin like receptor B1)
- LTF (lactotransferrin)
- FBXW7 (F-box and WD repeat domain containing 7)
- NOTCH2 (notch receptor 2)
- FBN1 (fibrillin 1)
- TYROBP (transmembrane immune signaling adaptor TYROBP)
- SIGLEC15 (sialic acid binding Ig like lectin 15)
